GO term: negative regulation of defense response to virus
Species: Arabidopsis thaliana
Database: Gene Ontology annotations
Description: Any process that stops, prevents or reduces the rate or extent of antiviral mechanisms, thereby facilitating viral replication.
Identifier: GO:0050687
Synonyms: down regulation of antiviral response; down-regulation of antiviral response; downregulation of antiviral response; negative regulation of antiviral response
Parent terms: is a negative regulation of response to biotic stimulus; is a negative regulation of defense response; is a negative regulation of response to external stimulus; is a regulation of defense response to virus
Regulates: negatively regulates defense response to virus
Aspect: biological process
Evidence codes: IDA direct assay; IEA electronic annotation; IMP mutant phenotype

Genes annotated directly (5):
- AT5G21105 (Plant L-ascorbate oxidase): involved in, IEA
- LSP1 (Eukaryotic initiation factor 4E protein): involved in, IMP PMID:12123581
- AT5G21100 (Plant L-ascorbate oxidase): involved in, IMP PMID:27255930; IEA
- TOR (target of rapamycin): involved in, IMP PMID:25979731
- AT3G61560 (Reticulon family protein): involved in, IDA PMID:39412487
